Relations of Homo sapiens CLDN6 in curated interaction databases, through Pathway Commons

CLDN6 interacts with IGFBP5 (IntAct/BioGRID) [PMID 32296183]; MAPK8 (IntAct) [PMID 36935496]; MS4A3 (IntAct/BioGRID) [PMID 32296183]; MUC1 (IntAct/BioGRID) [PMID 32296183]; PMP22 (IntAct/BioGRID) [PMID 32296183]; SLC30A8 (IntAct) [PMID 32296183]; TJP1 (BioGRID/HPRD) [PMID 10601346]; TMEM179B (IntAct/BioGRID) [PMID 32296183].